Gene set: 4-propylphenol
Species: Homo sapiens
Database: Harmonizome dataset CTD Gene-Chemical Interactions
Description: An alkylbenzene that has formula C9H12O. (Chemical Entities of Biological Interest Ontology, CHEBI_34434)
Link: http://ctdbase.org/detail.go?type=chem&acc=C099327
Set type: chemical
Association: gene-chemical associations by manual literature curation
Measurement: association by literature curation

Genes (11):
- ESR1 (estrogen receptor 1)
- ESR2 (estrogen receptor 2)
- GSTA1 (glutathione S-transferase alpha 1)
- GSTA2 (glutathione S-transferase alpha 2)
- GSTA3 (glutathione S-transferase alpha 3)
- GSTM1 (glutathione S-transferase mu 1)
- GSTM2 (glutathione S-transferase mu 2)
- GSTP1 (glutathione S-transferase pi 1)
- MAPK1 (mitogen-activated protein kinase 1)
- MAPK3 (mitogen-activated protein kinase 3)
- PRL (prolactin)
